C1QTNF8 (Homo sapiens): relations recorded in curated interaction databases

C1QTNF8 interacts with AGGF1 (BioGRID) [PMID 33961781]; APOD (BioGRID) [PMID 33961781]; C1QL1 (IntAct) [PMID 19666007]; COLGALT2 (BioGRID) [PMID 33961781]; FUT11 (BioGRID) [PMID 33961781]; IMPDH1 (BioGRID) [PMID 33961781]; MANBA (BioGRID) [PMID 33961781]; OTUD4 (BioGRID) [PMID 33961781]; P3H3 (BioGRID) [PMID 33961781]; P3H4 (BioGRID) [PMID 33961781]; PLOD3 (BioGRID) [PMID 33961781]; PRMT7 (BioGRID) [PMID 33961781]; RXFP1 (BioGRID) [PMID 24014093]; SATB2 (BioGRID) [PMID 33961781]; SIRT3 (BioGRID) [PMID 33961781]; TWNK (BioGRID) [PMID 33961781]; VIRMA (BioGRID) [PMID 29507755]; VWA8 (BioGRID) [PMID 33961781].